Organism: Rattus norvegicus
Source: Alliance of Genome Resources disease annotations
Evidence codes: IDA direct assay; IEA electronic annotation

Associated genes (27):
- Ccn1 (cellular communication network factor 1): marker via orthology, IEA based on CCN1 (Hsa)
- Cald1 (caldesmon 1): marker via orthology, IEA based on CALD1 (Hsa)
- Bcor (BCL6 co-repressor): implicated via orthology, IEA based on BCOR (Hsa)
- Srsf6 (serine and arginine rich splicing factor 6): implicated via orthology, IEA based on SRSF6 (Hsa)
- Il6r (interleukin 6 receptor): marker via orthology, IEA based on IL6R (Hsa)
- Ccl2 (C-C motif chemokine ligand 2): marker via orthology, IEA based on CCL2 (Hsa) | implicated via orthology, IEA based on CCL2 (Hsa)
- Map3k8 (mitogen-activated protein kinase kinase kinase 8): marker via orthology, IEA based on MAP3K8 (Hsa)
- Serpine1 (serpin family E member 1): implicated via orthology, IEA based on SERPINE1 (Hsa) | marker via orthology, IEA based on SERPINE1 (Hsa)
- Rbp4 (retinol binding protein 4): marker via orthology, IEA based on RBP4 (Hsa)
- Vegfa (vascular endothelial growth factor A): implicated, IDA PMID:16054135
- Ager (advanced glycosylation end product-specific receptor): marker via orthology, IEA based on AGER (Hsa)
- Adipoq (adiponectin, C1Q and collagen domain containing): marker via orthology, IEA based on ADIPOQ (Hsa)
- Enpp2 (ectonucleotide pyrophosphatase/phosphodiesterase 2): marker via orthology, IEA based on ENPP2 (Hsa)
- Ptpn1 (protein tyrosine phosphatase, non-receptor type 1): marker via orthology, IEA based on PTPN1 (Hsa)
- Serpinf1 (serpin family F member 1): implicated via orthology, IEA based on SERPINF1 (Hsa)
- Col5a2 (collagen type V alpha 2 chain): marker via orthology, IEA based on COL5A2 (Hsa)
- Slit2 (slit guidance ligand 2): marker via orthology, IEA based on SLIT2 (Hsa)
- Ccl12 (C-C motif chemokine ligand 12): implicated via orthology, IEA based on CCL2 (Hsa) | marker via orthology, IEA based on CCL2 (Hsa)
- Timm44 (translocase of inner mitochondrial membrane 44): marker via orthology, IEA based on TIMM44 (Hsa)
- Cat (catalase): marker via orthology, IEA based on CAT (Hsa)
- Pparg (peroxisome proliferator-activated receptor gamma): implicated via orthology, IEA based on PPARG (Hsa)
- Calu (calumenin): marker via orthology, IEA based on CALU (Hsa)
- Coro1c (coronin 1C): marker via orthology, IEA based on CORO1C (Hsa)
- Flt1 (Fms related receptor tyrosine kinase 1): marker via orthology, IEA based on FLT1 (Hsa)
- Col6a3 (collagen type VI alpha 3 chain): marker via orthology, IEA based on COL6A3 (Hsa)
- Mir423 (microRNA 423): marker via orthology, IEA based on MIR423 (Hsa)
- Pdgfb (platelet derived growth factor subunit B): marker via orthology, IEA based on PDGFB (Hsa)

Disease: proliferative diabetic retinopathy
This advanced, severe stage of diabetic retinopathy mainly occurs when many of the blood vessels in the retina close, preventing sufficient blood flow. In an attempt to supply blood to the area where the original vessels closed, the retina responds by growing new blood vessels, which is called neovascularization.
Identifier: DOID:13207
Synonyms: High risk PDR; High risk proliferative diabetic retinopathy; High risk proliferative retinopathy; PDR
Parent terms: is a diabetic retinopathy
